AK8 (Homo sapiens): relations recorded in MSigDB transcription factor motif sets

AK8 has its expression controlled by CUX1; ETS2; GFI1; MEF2A; ONECUT1; PBX1; PITX2; POU2F1.